GO term: 1-alpha,25-dihydroxyvitamin D3 23-hydroxylase activity
Species: Rattus norvegicus
Database: Gene Ontology annotations
Description: Catatlysis of the reaction: calcitriol + 2 H+ + O2 + 2 reduced [adrenodoxin] = 1alpha,23S,25-trihydroxycholecalciferol + H2O + 2 oxidized [adrenodoxin].
Identifier: GO:0062181
Parent terms: is a vitamin D 23-hydroxylase activity
Aspect: molecular function
Evidence codes: IEA electronic annotation; ISO sequence orthology

Genes annotated directly (2):
- Cyp24a1 (cytochrome P450, family 24, subfamily a, polypeptide 1): enables, IEA; ISO
- Cyp3a2 (cytochrome P450, family 3, subfamily a, polypeptide 2): enables, ISO
